GO term: epigenetic programing of female pronucleus
Species: Bos taurus
Database: Gene Ontology annotations
Description: The global programming of epigenetic modifications in the female pronucleus of the newly fertilized zygote. The maternal genome is protected from global DNA demethylation before the first division of the zygote, and instead undergoes passive, replication-dependent demethylation during early embryogenesis, arising from inhibition of the DNA maintenance methyltransferase Dnmt1.
Identifier: GO:0044726
Parent terms: is a epigenetic programming in the zygotic pronuclei
Aspect: biological process
Evidence codes: IBA biological aspect of ancestor; IEA electronic annotation

Genes annotated directly (2):
- DPPA3 (developmental pluripotency associated 3): involved in, IBA
- ZNF445 (zinc finger protein 445): involved in, IBA; IEA
